Organism: Homo sapiens
Source: GenCC gene-disease validity submissions

Genes (1):
- BICD2 (BICD cargo adaptor 2): strong (autosomal recessive, PanelApp Australia) PMID:23664116 PMID:23664119

Disease: spinal muscular atrophy, lower extremity-predominant, 2b, prenatal onset, autosomal dominant
Identifier: MONDO:0032660
